benign neoplasm of the central nervous system
Homo sapiens, Harmonizome dataset HPO Gene-Disease Associations

Link: http://compbio.charite.de/hpoweb/showterm?id=HP:0100835
Set type: phenotype
Association: gene-phenotype associations by mapping disease genes to disease phenotypes
Measurement: association by data aggregation

Genes (35):
AKT1 ALX3 ARMC5 BAP1 CCBE1 CHEK2 FAT4 FOXC2 GLI3 KLLN MLH1 MN1 MSH2 MSH6 NF1 NF2 NOTCH3 NRAS OCRL OFD1 PDGFB PDGFRB PIK3CA PMS2 PTCH1
PTEN SDHB SDHC SDHD SOX2 TP53 TSC1 TSC2 VHL WRN
